Relations of Saccharomyces cerevisiae PEX10 in curated interaction databases, through Pathway Commons

PEX10 interacts with CCR4 (BioGRID) [PMID 29158339]; PEX1 (IntAct/BioGRID) [PMID 16911527]; PEX12 (IntAct/BioGRID) [PMID 11370741, 12667447, 12876220, 20655618, 22471590]; PEX13 (IntAct/BioGRID) [PMID 12667447, 12876220, 20655618, 22500805]; PEX14 (IntAct/BioGRID) [PMID 12667447, 22375831, 27823812]; PEX19 (BioGRID) [PMID 12876220]; PEX2 (IntAct/BioGRID) [PMID 12667447, 19687296, 22471590, 22500805]; PEX5 (IntAct/BioGRID) [PMID 12667447, 15456864, 16849337]; PEX6 (IntAct/BioGRID) [PMID 16911527]; SSA2 (IntAct) [PMID 19536198].
PEX10 is in a complex with PEX12 (IntAct) [PMID 14681455, 20079383]; PEX2 (IntAct) [PMID 14681455, 20079383].